# chitin synthase activity

Organism: Candida tropicalis MYA-3404
Source: Gene Ontology annotations
Aspect: molecular function
Evidence codes: IEA electronic annotation

Catalysis of the reaction: UDP-N-acetyl-D-glucosamine + [->4)-N-acetyl-beta-D-glucosaminyl-(1-](n) = UDP + [->4)-N-acetyl-beta-D-glucosaminyl-(1-](n+1).

Genes annotated directly: enables, IEA (4):
CHS8, CHS1, CHS2, CHS3

Identifier: GO:0004100
Parent terms: is a acetylglucosaminyltransferase activity
